Organism: Homo sapiens
Source: DSigDB
Evidence: PubChem bioassay activity

Targets (4):
- AR (androgen receptor): Potency 3.89 uM; Potency 6.1404 uM; Ratio Potency (uM) 9.22465 uM; Potency 9.6885 uM
- AHR (aryl hydrocarbon receptor): Potency 27.195 uM
- DRD3 (dopamine receptor D3)
- NR1I2 (nuclear receptor subfamily 1 group I member 2): Potency 15.8489 uM

Compound: PROCYMIDONE
